Disease: Polydipsia
Species: Homo sapiens
Database: DisGeNET, all sources
UMLS: C0085602
Class: Sign or Symptom

Score 0.3 or more (1):
- LEP (leptin)

Score 0.1 to 0.3 (42):
AVP, AQP2, AVPR2, KCNJ1, WFS1, CACNA1D, CASR, CLCNKB, CTNS, CYP11B1, CYP11B2, FGFR1, HNF4A, HSD11B2, IL6, ITPR3, KCNJ5, KCNJ10, NPHP1, OTX2, SLC5A2, SLC12A3, SOX2, SOX3, HNF1A,
HNF1B, HESX1, CLDN10, LRIG2, ARNT2, CLDN16, PTPN22, NPHP3, NLRC4, HPSE2, CDC73, TMEM67, NLRP3, PROKR2, CLDN19, NPHP4, CISD2

Score below 0.1, mostly text-mined (18):
ACE, HCRT, ADRA2A, CA2, CASP3, CLA3, COMT, CYP1A2, CYP2D6, DRD2, GRN, HCRTR1, ABCB1, UCP2, TBC1D9, SYVN1, TAAR1, PERCC1
